# DDX53

Organism: Homo sapiens
Source: miEAA, TransmiR Transcription factors precursor

microRNAs (1):
- hsa-mir-200b
